Organism: Homo sapiens
Source: Harmonizome dataset CTD Gene-Chemical Interactions
Set type: chemical
Association: gene-chemical associations by manual literature curation
Measurement: association by literature curation

Genes (8):
- MMP9 (matrix metallopeptidase 9)
- MMP2 (matrix metallopeptidase 2)
- MAPK1 (mitogen-activated protein kinase 1)
- MAPK3 (mitogen-activated protein kinase 3)
- MAPK8 (mitogen-activated protein kinase 8)
- CYP3A4 (cytochrome P450 family 3 subfamily A member 4)
- ABCB1 (ATP binding cassette subfamily B member 1)
- MAPK9 (mitogen-activated protein kinase 9)

Gene set: bufalin
A 14beta-hydroxy steroid that is bufan-20,22-dienolide having hydroxy substituents at the 5beta- and 14beta-positions. It has been isolated from the skin of the toad Bufo bufo. (Chemical Entities of Biological Interest Ontology, CHEBI_517248)
Link: http://ctdbase.org/detail.go?type=chem&acc=C022777
